GO term: phosphatidic acid transfer activity
Species: Homo sapiens
Database: Gene Ontology annotations
Description: Removes a phosphatidic acid from a membrane or a monolayer lipid particle, transports it through the aqueous phase while protected in a hydrophobic pocket, and brings it to an acceptor membrane or lipid particle. Phosphatidic acid refers to a glycophospholipids with, in general, a saturated fatty acid bonded to carbon-1, an unsaturated fatty acid bonded to carbon-2, and a phosphate group bonded to carbon-3.
Identifier: GO:1990050
Synonyms: intermembrane PA transfer activity; phosphatidic acid carrier activity
Parent terms: is a phospholipid transfer activity
Aspect: molecular function
Evidence codes: IBA biological aspect of ancestor; IDA direct assay; IMP mutant phenotype

Genes annotated directly (7):
- PRELID3B (PRELI domain containing 3B): enables, IBA
- PRELID1 (PRELI domain containing 1): contributes to, IMP PMID:23931759
- PRELID2 (PRELI domain containing 2): enables, IBA
- PLTP (phospholipid transfer protein): enables, IDA (part of phospholipid transport) PMID:9132017; IBA
- PRELID3A (PRELI domain containing 3A): enables, IDA PMID:26071602; IBA
- PITPNC1 (phosphatidylinositol transfer protein cytoplasmic 1): enables, IDA PMID:22822086
- TRIAP1 (TP53 regulated inhibitor of apoptosis 1): contributes to, IDA PMID:23931759; IDA PMID:26071602; IBA
